GO term: mesodermal cell differentiation
Species: Gallus gallus
Database: Gene Ontology annotations
Description: The process in which a relatively unspecialized cell acquires the specialized features of a mesoderm cell.
Identifier: GO:0048333
Synonyms: mesoderm cell differentiation
Parent terms: is a cell differentiation; part of mesoderm formation
Child terms with annotated genes: mesodermal cell fate commitment (1); lateral mesodermal cell differentiation (1); intermediate mesodermal cell differentiation (1)
Aspect: biological process
Evidence codes: IEA electronic annotation; IMP mutant phenotype

Genes annotated directly (2):
- ACVR2A (activin A receptor type 2A): involved in, IMP (results in formation of smooth muscle tissue; results in formation of skeletal muscle tissue; results in formation of cardiac muscle tissue; results in formation of notochord; results in formation of primitive knot) PMID:7589799; IEA
- ACVR2B (activin A receptor type 2B): involved in, IMP (results in formation of smooth muscle tissue; results in formation of skeletal muscle tissue; results in formation of cardiac muscle tissue; results in formation of notochord; results in formation of primitive knot) PMID:7589799; IEA

Genes annotated directly: involved in, IEA (5):
ITGA2 ITGA3 ITGA8 ITGB1 ITGB3

Further genes annotated to more specific terms (3):
- HOXA11 (homeobox A11)
- BMP4 (bone morphogenetic protein 4)
- TAF10 (TATA-box binding protein associated factor 10)
